# PD227291

Organism: Homo sapiens
Source: Probes & Drugs

Targets (6):
- TGR: biochemical pActivity 5.8
- FFP: biochemical pActivity 4.1
- RORC (RAR related orphan receptor C): biochemical pActivity 4.45
- GALK1 (galactokinase 1): biochemical pActivity 4.42
- MEN1 (menin 1): biochemical pActivity 4.68
- KMT2A (lysine methyltransferase 2A): biochemical pActivity 4.68
